ATEZOLIZUMAB
Homo sapiens, Harmonizome dataset DGIdb Drug Targets 2026

Link: https://dgidb.org/results?searchType=drug&searchTerms=ATEZOLIZUMAB
Set type: drug
Association: protein-drug associations by data aggregation and curation
Measurement: association by data aggregation

Genes (25):
CX3CL1, CD274, SEMA5A, MDM4, EDIL3, HLA-DRA, ARID1A, STK11, IL7, PBRM1, MLH1, MSH6, CTLA4, HLA-A, FGFR3, ALK, BRAF, SLCO1B1, GABRP, JAK3, KRAS, SMAD3, EGFR, PTEN, PIK3CA
